Organism: Homo sapiens
Source: DisGeNET, all sources
Class: Neoplastic Process

Score 0.1 to 0.3 (41):
ATM, CDC42, FOXO1, HK3, ITPR1, PTPRR, TP53, TNFSF13, BABAM2, GREB1, PDLIM5, TNRC6B, KANK1, SYNE1, SIRT3, ZNF346, DNM3, SULT1B1, BET1L, WNT4, COG6, NLGN2, MRTFA, SLAIN2, RIC8A,
CSMD1, STN1, MCM8, ACTRT3, LNX1, SLC7A3, SLC66A3, POGLUT3, DNAH2, NEK10, NIPAL1, SCFD2, C11orf65, TNFSF12-TNFSF13, LINC00598, MIR3681HG

Disease: Plexiform leiomyoma
UMLS: C2242776
